Transcription factor: MAZ (MYC associated zinc finger protein)
Species: Homo sapiens
Database: ChEA3 tissue library, osteoblast
Content: genes co-expressed with the factor in samples of this tissue

Co-expressed genes (300):
RABL6, MBD3, SF3A2, LIMD2, RBM42, NELFB, ZNF787, CSK, SPINDOC, CCND3, ENTR1, PTMS, APH1A, RCC1, THAP11, RNPS1, NUP62, ZNF358, ELAVL1, SMARCB1, CIZ1, SMPD4, PLEKHG4B, EPN1, PPP5C,
PGAM5, BTBD6, AP1M1, CD2BP2, OGDHL, HNRNPAB, ZNF598, RPUSD1, TELO2, DAZAP1, CCDC88C, PCBP1, VANGL2, TRIM28, RPL3, EPHB4, GNB1L, KHSRP, DNMT1, CPNE2, UBE2J2, SSU72, FIZ1, NLE1, CDC34,
TRMT61A, BOP1, FANCE, PTBP1, DCAF15, BORCS8-MEF2B, ABT1, DDX39A, H1-10, POLR2E, UBE2M, GTPBP6, MARCKSL1, SSRP1, MED16, NELFA, PLCB2, U2AF2, ZNF689, SLC25A6, E2F2, SGTA, PAGR1, DNAJA3, GNB2,
PKMYT1, REEP4, MAP3K11, WDR5, SLC39A3, CDC25A, MAP2K2, PUF60, NSUN5, PFAS, KIFC1, ORAI1, TESMIN, CTB-50L17.10, KIFC3, HNRNPL, FOXP4, XKR5, EIF4EBP1, DDX54, CDCA4, TWF2, POLD1, MCM7, TOMM40,
ITM2C, E2F1, KLHL25, RP11-234B24.6, RECQL4, SIPA1, GMPPB, NFYC, BIN1, SAE1, HAUS5, RAD23A, MCMBP, RALY, CDK2, PNMT, EXOSC10, TCOF1, SEPHS1, RACK1, AKT1, UBAC1, EIF4A3, LRWD1, TCF3,
UBE2I, CDCA7, MDFI, MAGEF1, GTF2F1, RBM38, HSPBP1, WDR62, USP43, DDX23, ALKBH4, ITGB4, SHF, SLC19A1, HNRNPA0, IFRD2, THOP1, ATAD3A, PRPF19, CCDC137, WDR76, LMNB2, KRT8, SLC35A4, PATZ1,
STK25, TMEM203, KLF16, SYDE1, TADA3, SNX15, SART1, RAB35, IL31RA, F12, VARS1, SLC2A4RG, MCM3, LRRC45, CTU2, PFN1, MYBL2, LRRC47, TRAF2, TAF6L, B3GNT5, CDCA5, PRPF31, ORC1, GIPC1,
ADISSP, ALYREF, TAF6, MRPL4, CDCA8, TEDC2, TFEB, CCNF, ZNF414, TARBP2, CDC45, POLDIP2, PARP1, CABP7, MYO19, BRME1, CLN6, CFL1, NOB1, RRP1, DNM2, H2AX, GRK6, TIMM44, NOC4L,
TACC3, SLC5A6, ARMC6, GRWD1, CHEK1, GTF3C5, RPL4, SENP3, DMAC2, MCM4, DNA2, DGKZ, MCM10, SZRD1, TIMELESS, HNRNPUL1, TSEN54, XRCC1, HNRNPM, CLPP, ZNF496, CHAF1B, GTPBP3, VPS37B, CSNK1G2,
STRN4, HAUS8, URM1, PCIF1, FOXM1, PKN3, DUS3L, CACNA2D4, GINS1, NCAPH2, DDX49, CENPO, CBX2, ACD, ADAT3, TEAD2, HDAC1, ATF4, UBALD1, UHRF1, SDK1, GTSE1, SLBP, ITPRIPL1, SFMBT2,
RAD54L, TOE1, C19orf47, NCAPH, MCRIP1, PRMT1, YJU2, TCF19, MCRS1, NXT1, FASTKD4, DNAJC9, EFNA2, RAVER1, BUD13, FAM171A2, LIG1, CLUH, SNRNP40, SNRPA, PKN1, RPS6KA4, POLA2, HSF1, PTGES2,
CAD, B4GALNT4, RCC2, PAQR4, NUP85, IMP4, ZCCHC3, CDK4, CDC6, MYG1, HMGN2, PLK1, DHX30, HNRNPF, EMC8, THAP4, PDXP, ZNF768, BAP1, RANBP3, KIF22, HDGF, EIF5A, KIF4A, TLE5
